HOMEZ (homeobox and leucine zipper encoding)
Homo sapiens, ChEA3 tissue library, endocrine glands

Content: genes co-expressed with the factor in samples of this tissue

Co-expressed genes (300):
RP11-324H7.1, NIM1K, ACTR3B, C10orf67, DEPDC4, SENP7, TADA2A, PABIR3, RP11-111M22.2, PTGIR, BAG1, AMER3, USP9YP3, SFT2D3, LMOD3, GBP6, HMGN1P14, SPIB, RP3-499B10.3, SYNE4, CPEB1, ST8SIA1, NOG, CYP2C19, TAMM41,
RP13-93L13.2, RNF168, EEF1A1P31, ITPRIPL1, LYRM1, DAW1, DPPA3, MOGAT3, DDX4, ESRRB, GIPR, POC1B, HNF4A, MATK, UBTFL11, B3GAT2, DBR1, PLD5, C2orf68, STK31, RBM20, FDXACB1, EMX2, LIN28A, SYCP3,
CPLX4, SLC7A13, FBXO27, DNAJB5P1, AC006335.11, MAST4, LCTL, OR51E2, RP11-462B18.1, CATSPERG, TMEM150B, SLC7A14, CHMP4B, RP11-43P5.1, SETD6, GSDMA, LYPD4, WIPF3, CDNF, KCNJ2, RAD9A, TCL1B, SPATA4, KCNH6, BPNT1,
PACRG, NPM1P27, RPL15P2, CELF4, MARCHF6, CHST5, KLRK1, HPD, CTD-2568A17.1, CCDC74BP1, MCOLN2, RP13-492C18.2, LPAR3, RBFOX3, SNRPB2, NGDN, C12orf60, C3orf70, FZD7, CLEC3A, PDCD4, SLC2A4, EYA1, SPATA31A7, GBP1P1,
FUT2, SLC25A48, SH2D1B, STPG1, GMFB, RIT1, PRCP, WIPF2, AC000367.1, RP1-34L19.1, APOOL, SFR1, DUSP28, RP11-680E19.1, CNKSR2, KCNJ15, ABC7-42404400C24.1, CNDP1, RASGEF1B, SLC3A1, FAM234B, ANKRD16, TIPIN, SEPTIN12, KAT7,
AC091493.1, ZNF490, HEPACAM, SPRED3, DIS3L, SUSD5, ANAPC15, NEGR1, AC073055.2, IL40, TFAP2C, RNF122, CHIAP2, ZNF320, LIPT1, VRK3, BUB1B, NLRP3, NCALD, RPL37P2, HOXB13, CRTAM, IL1RAPL1, KNL1, PCDHGA10,
ROCK1P1, ARHGEF26, FRRS1L, PRRG3, MLLT3, RIGI, TNFRSF25, CD300E, CFAP251, TEX11, PEX11A, MAFF, RP11-390M11.1, GPR35, RP11-312J18.5, SINHCAFP3, GPR83, SCGB2A2, GCNT4, RPL12P13, RNFT1, TESPA1, CHEK1, MAEL, MYOG,
DNAH12, RPS6KA6, NCOA5, SPAG8, TCF21, KHDC3L, BUB3P1, SNX31, FILIP1, ZBTB8A, CCDC150, RP1-217P22.2, EML6, WNT10A, ZNF813, CDC42P6, MYADML, CD33, SCRG1, EFNA5, LGALS9C, RP11-815N9.2, DHFR2, NHSL1, LIPH,
PAX5, STK33P1, GGNBP2, TRABD2A, RP11-113I24.1, FGF23, HS3ST3B1, CSTL1, DCDC1, RP11-64B16.2, TMEM35A, AK9, BRDT, CAMK2B, CATSPER2, RP11-104C4.6, LRRC74B, SCYL3, SH2D3A, ZNF732, GRIN3B, DHRS4, STEEP1, ZNF16, RPL23AP15,
RP11-87C12.2, NAP1L6P, OR1N2, RP11-428O23.1, SUMO2P3, CH17-8C20.4, HIF3A, TZMP1, USP8, NATD1, RPS11P1, SPAG11B, RP11-718B12.1, GLYAT, RINL, RBMXP2, TERB1, HNRNPUP1, ANXA13, C4orf36, L3MBTL4, ZNF395, RP11-58E21.1, RPSAP36, DNAJC28,
CDX1, GPR85, RP11-58K22.2, DTNBP1, RP11-669B18.1, RP11-157L3.11, MASP2, CHRDL2, ARHGAP42P5, RP11-597D13.7, PTPN5, SUOX, BMPR1B, PABPC3, C8orf82, CTD-2369P2.10, RP11-75L1.2, ZNF302, PLEKHA3, PKP2, RP11-216N14.7, GRIN2A, RP11-378G13.2, SGK3, RPGRIP1,
TIMD4, AC011380.8, FAM110D, RRN3P3, TIPE1, RP11-484L7.1, NEURL1, SPAG16, BTN3A2, ARID5B, MAN2B2, NRN1, LRRC4C, DLX6, RP11-694O4.1, TBCB, ENAM, MACC1, NMUR1, AC011530.4, BGLAP, RPSAP48, TUBB8, TRIM13, TPM4P1
